Organism: Mus musculus
Source: miEAA, GO Annotations indirect mature

microRNAs (12):
mmu-miR-193b-3p, mmu-miR-712-5p, mmu-miR-471-3p, mmu-miR-207, mmu-miR-1958, mmu-miR-3102-3p, mmu-miR-222-3p, mmu-miR-1953, mmu-miR-1903, mmu-miR-149-5p, mmu-miR-221-3p, mmu-miR-542-3p

microRNA set: Fc receptor signaling pathway (GO:0038093)
